Gene list: ccl3
Species: Homo sapiens
Database: Harmonizome dataset GeneRIF Biological Term Annotations
Description: chemokine (C-C motif) ligand 3. This locus represents a small inducible cytokine. The encoded protein, also known as macrophage inflammatory protein 1 alpha, plays a role in inflammatory responses through binding to the receptors CCR1, CCR4 and CCR5. Polymorphisms at this locus may be associated with both resistance and susceptibility to infection by human immunodeficiency virus type 1.[provided by RefSeq, Sep 2010] (NCBI Entrez Gene Database, 6348)
Set type: biological term
Association: gene-biological term associations from literature-supported statements describing functions of genes
Measurement: association by literature curation

Genes (33):
MAGEA1, CEBPB, CCR5, TLR8, VIPR2, MMP9, JAK2, CCL20, ADCYAP1R1, CCL1, CCL18, CCL2, CCR1, TLR4, APOBEC3G, STAT3, TLR7, CCL4, CCL11, IL6, CCL5, CCL3L1, ITGAM, CCL3, TNF,
ITGB2, TLR3, IL10, IL1B, CCL8, CD40, ZFP36, IL1A
